# Longevinex

Organism: Rattus norvegicus
Source: miEAA, SM2miR mature

microRNAs (21):
rno-miR-101a-3p, rno-miR-10a-5p, rno-miR-181c-5p, rno-miR-20b-5p, rno-miR-21-5p, rno-miR-214-3p, rno-miR-24-3p, rno-miR-25-3p, rno-miR-27a-3p, rno-miR-27b-3p, rno-miR-29c-3p, rno-miR-31a-5p, rno-miR-324-3p, rno-miR-339-5p, rno-miR-345-3p, rno-miR-351-5p, rno-miR-450a-5p, rno-miR-539-5p, rno-miR-667-3p, rno-miR-760-5p, rno-miR-9a-5p
